BCKDHA (Homo sapiens): relations recorded in MSigDB transcription factor motif sets

BCKDHA has its expression controlled by ELK1; ESRRA; MAX; MYC; NRF1.